Organism: Homo sapiens
Source: TFLink, small- and large-scale evidence (part 2 of 3)

Targets, continued:
GOLGA5 GOLGA8A GOLIM4 GOLM1 GOLM2 GOLPH3 GON7 GOPC GORASP1 GORASP2 GOSR1 GOSR2 GOT1 GOT2 GPA33 GPAA1 GPALPP1 GPAM GPAT3 GPATCH11 GPATCH2 GPATCH4 GPATCH8 GPBP1 GPBP1L1
GPCPD1 GPD1 GPD1L GPHN GPHRA GPI GPKOW GPN1 GPN2 GPN3 GPNMB GPR107 GPR108 GPR132 GPR137 GPR137B GPR137C GPR141 GPR146 GPR153 GPR155 GPR157 GPR160 GPR162 GPR17
GPR18 GPR180 GPR183 GPR3 GPR34 GPR35 GPR55 GPR61 GPR63 GPR84 GPR85 GPRC5B GPS2 GPSM2 GPSM3 GPT GPT2 GPX1 GPX3 GPX4 GRAMD1A GRAMD1B GRAMD1C GRAMD4 GRB10
GRB2 GRB7 GRHL1 GRHL3 GRHPR GRIFIN GRIN2A GRIN2C GRIPAP1 GRK2 GRK3 GRK5 GRK6 GRN GRPEL1 GRPEL2 GSAP GSDMD GSE1 GSG1L GSK3A GSK3B GSN GSPT1 GSR
GSTA3 GSTA4 GSTCD GSTK1 GSTM2 GSTO1 GSTP1 GSTT4 GSTZ1 GTF2A1 GTF2A2 GTF2B GTF2E2 GTF2F1 GTF2F2 GTF2H1 GTF2H3 GTF2H4 GTF2I GTF3C1 GTF3C2 GTF3C3 GTF3C4 GTF3C5 GTF3C6
GTPBP1 GTPBP10 GTPBP3 GTSE1 GTSF1 GUCD1 GUCY2D GUK1 GUSB GVQW3 GXYLT1 GXYLT2 GYG1 GYG2 GYPC GYS1 GZF1 GZMA H1-10 H1-2 H1-4 H2AC11 H2AC12 H2AC20 H2AC21
H2AC25 H2AC4 H2AC6 H2AX H2AZ1 H2AZ2 H2BC11 H2BC12 H2BC15 H2BC17 H2BC18 H2BC21 H2BC4 H2BC5 H3-3A H3C1 H4C1 H6PD HAAO HABP4 HACD3 HADH HADHA HADHB HAGH
HAGHL HAL HAMP HAPSTR1 HARBI1 HARS1 HARS2 HAS3 HASPIN HAUS1 HAUS2 HAUS4 HAUS5 HAUS8 HBP1 HBS1L HCAR2 HCAR3 HCFC1 HCFC1R1 HCFC2 HCK HCLS1 HCN3 HCRTR1
HCST HDAC1 HDAC10 HDAC2 HDAC3 HDAC4 HDAC5 HDAC7 HDAC9 HDDC3 HDGF HDGFL2 HDHD2 HDHD5 HDIP1 HDLBP HEATR1 HEATR3 HEATR5A HEATR5B HEATR6 HEBP1 HEBP2 HECTD1 HECTD2
HECTD3 HECW2 HEG1 HELB HELQ HELZ HELZ2 HEMK1 HEMK2 HEPHL1 HERC1 HERC3 HERC4 HERC5 HERC6 HERPUD1 HERPUD2 HES1 HES6 HEXA HEXB HEXD HEXIM1 HEXIM2 HEY1
HEY2 HEYL HGD HGH1 HGS HGSNAT HHAT HHEX HHIPL2 HIBADH HIBCH HIC1 HID1 HIF1A HIF1AN HIGD2B HINT1 HINT3 HIP1 HIPK1 HIPK2 HIPK3 HIRA HIVEP1 HIVEP2
HJV HK1 HK2 HK3 HLA-DMA HLA-DMB HLCS HLF HLX HM13 HMBOX1 HMBS HMCES HMG20A HMGA1 HMGB1 HMGB2 HMGB3 HMGCL HMGCS1 HMGN1 HMGN2 HMGN4 HMGXB3 HMGXB4
HMMR HMOX1 HMOX2 HMX3 HNF4G HNRNPA0 HNRNPA1 HNRNPA2B1 HNRNPAB HNRNPC HNRNPD HNRNPDL HNRNPF HNRNPH1 HNRNPH2 HNRNPH3 HNRNPK HNRNPL HNRNPLL HNRNPM HNRNPR HNRNPU HNRNPUL1 HOMER2 HOMER3
HOMEZ HOOK2 HOOK3 HOXA1 HOXA13 HOXA4 HOXA5 HOXA6 HOXB5 HOXB9 HOXC4 HOXC5 HOXC6 HOXC8 HOXC9 HOXD11 HOXD13 HOXD8 HP HP1BP3 HPCAL1 HPD HPDL HPF1 HPN
HPR HPS1 HPS3 HPS4 HPS5 HPS6 HPX HR HRAS HRCT1 HRH1 HROB HS1BP3 HS2ST1 HS6ST1 HSBP1 HSCB HSD11B1L HSD11B2 HSD17B11 HSD17B12 HSD17B14 HSD17B2 HSD17B6 HSD17B7
HSD3B7 HSDL1 HSDL2 HSF1 HSF2BP HSH2D HSP90AA1 HSP90AB1 HSP90B1 HSPA1A HSPA1B HSPA1L HSPA4L HSPA5 HSPA8 HSPBAP1 HSPD1 HSPE1 HSPE1-MOB4 HSPG2 HSPH1 HTD2 HTR5A HTR7 HTT
HUS1 HVCN1 HYAL3 HYAL4 HYCC1 HYLS1 HYOU1 HYPK IARS1 IBA57 ICA1 ICA1L ICAM1 ICAM2 ICAM3 ICAM4 ICE1 ICE2 ICMT ID1 ID2 ID3 IDE IDH1 IDH2
IDH3A IDI1 IDS IDUA IER2 IER3IP1 IER5 IER5L IFFO1 IFI16 IFI30 IFI35 IFIT2 IFIT3 IFIT5 IFITM1 IFITM10 IFITM2 IFNAR1 IFNAR2 IFNGR1 IFNGR2 IFRD1 IFRD2 IFT122
IFT140 IFT172 IFT22 IFT25 IFT38 IFT46 IFT54 IFT56 IFT57 IFT74 IFT88 IGBP1 IGF1R IGF2 IGF2BP1 IGF2BP2 IGF2BP3 IGFALS IGFBP4 IGFBP6 IGFBP7 IGFL4 IGFLR1 IGHMBP2 IGLL1
IGLV3-9 IGLV4-69 IGLV6-57 IGSF11 IGSF23 IGSF3 IKBKE IKBKG IKZF1 IKZF2 IKZF3 IKZF4 IKZF5 IL10 IL10RB IL11RA IL12A IL13RA1 IL16 IL17D IL17RA IL17RD IL17RE IL18R1 IL18RAP
IL19 IL1B IL1R1 IL1RAP IL1RN IL21R IL23A IL2RB IL2RG IL32 IL33R IL3RA IL40 IL4I1 IL5 IL5RA IL6R IL6ST IL7R IL9R ILF2 ILF3 ILK ILKAP ILRUN
IMMP2L IMPA1 IMPA2 IMPDH1 IMPDH2 INAFM1 INAVA INCA1 ING1 ING2 ING4 ING5 INHA INHBA INHBE INIP INKA1 INKA2 INO80B INO80B-WBP1 INO80C INPP1 INPP4A INPP5A INPP5B
INPP5D INPP5E INPP5F INPP5K INPPL1 INSIG1 INSIG2 INSM2 INSR INTS1 INTS10 INTS11 INTS12 INTS14 INTS15 INTS2 INTS3 INTS4 INTS5 INTS6 INTS6L INTS9 INTU IP6K2 IPMK
IPO13 IPO4 IPO5 IPO7 IPPK IQCE IQCF2 IQCK IQCN IQGAP2 IQGAP3 IQSEC1 IRAG2 IRAK1 IRAK1BP1 IRAK3 IRAK4 IRF1 IRF2 IRF2BP1 IRF2BP2 IRF2BPL IRF5 IRF9 IRGM
IRGQ IRS1 IRS2 IRX3 IRX5 ISCA2 ISCU ISG15 ISG20L2 ISL2 ISLR2 ISM1 IST1 ISY1 ITFG2 ITGA2B ITGA4 ITGA5 ITGA6 ITGA7 ITGAE ITGAL ITGAM ITGAV ITGAX
ITGB1 ITGB1BP1 ITGB1BP2 ITGB2 ITGB3BP ITGB4 ITGB5 ITGB7 ITGB8 ITIH1 ITM2B ITM2C ITPK1 ITPKA ITPKB ITPKC ITPR1 ITPR2 ITPR3 ITPRID2 ITPRIP ITPRIPL2 ITSN1 ITSN2 IVNS1ABP
IWS1 IYD IZUMO4 JADE1 JADE2 JADE3 JAG1 JAG2 JAGN1 JAK1 JAK2 JAM3 JARID2 JDP2 JMJD1C JMJD4 JMJD6 JMJD8 JMY JOSD1 JPH2 JPH3 JPT1 JPT2 JRK
JSRP1 JTB JUN JUNB JUND JUP KANK2 KANSL1 KANSL1L KANSL3 KANTR KAT14 KAT2B KAT5 KAT6A KAT6B KAT8 KATNA1 KATNAL2 KATNIP KAZALD1 KBTBD2 KBTBD4 KBTBD6 KBTBD7
KCMF1 KCNAB2 KCNC4 KCNE1 KCNH1 KCNH8 KCNIP2 KCNIP3 KCNJ11 KCNK17 KCNK5 KCNN2 KCNN4 KCNS2 KCNT1 KCTD10 KCTD11 KCTD14 KCTD15 KCTD17 KCTD18 KCTD2 KCTD20 KCTD3 KCTD5
KCTD6 KCTD7 KCTD9 KDELR1 KDELR2 KDELR3 KDM1A KDM1B KDM2A KDM2B KDM3A KDM3B KDM4A KDM4B KDM4C KDM5A KDM5B KDM5D KDM6A KDM6B KDM7A KDM8 KDSR KEAP1 KHDC1
KHDRBS1 KHDRBS3 KHK KHNYN KHSRP KIAA0232 KIAA0319L KIAA0513 KIAA0753 KIAA0930 KIAA1143 KIAA1191 KIAA1217 KIAA1328 KIAA1549 KIAA1586 KIAA1958 KIAA2013 KIF11 KIF13A KIF13B KIF14 KIF15 KIF16B KIF17
KIF18B KIF1B KIF1C KIF21A KIF21B KIF22 KIF26B KIF2A KIF3B KIF5B KIF9 KIFAP3 KIFBP KIFC3 KIRREL3 KITLG KIZ KLC1 KLC2 KLC4 KLF10 KLF11 KLF13 KLF16 KLF2
KLF3 KLF5 KLF6 KLF7 KLHDC1 KLHDC10 KLHDC2 KLHDC8B KLHDC9 KLHL11 KLHL12 KLHL17 KLHL18 KLHL20 KLHL21 KLHL22 KLHL23 KLHL24 KLHL26 KLHL27 KLHL28 KLHL32 KLHL35 KLHL36 KLHL38
KLHL42 KLHL5 KLHL6 KLLN KLRC2 KLRC3 KLRC4-KLRK1 KLRG1 KLRK1 KMO KMT2A KMT2B KMT2C KMT2D KMT2E KMT5A KMT5B KMT5C KNG1 KNL1 KNOP1 KNSTRN KNTC1 KPNA1 KPNA3
KPNA5 KPNA6 KPNA7 KPNB1 KPTN KRABD2 KRABD4 KRAS KRCC1 KRI1 KRIT1 KRR1 KRT10 KRT10-AS1 KRT7 KRT8 KRT80 KRTAP3-1 KRTAP5-7 KRTCAP2 KSR1 KTN1 KXD1 KYAT1 L3MBTL1
L3MBTL3 LACC1 LACTB LACTB2 LAG3 LAIR1 LAMA2 LAMC1 LAMP1 LAMP2 LAMTOR1 LAMTOR2 LAMTOR3 LAMTOR4 LAMTOR5 LANCL2 LAP3 LAPTM5 LARP1 LARP4 LARP4B LARS1 LARS2 LAS1L LASP1
LAT LAT2 LATS1 LATS2 LAX1 LBHD1 LBR LCA5L LCK LCLAT1 LCN15 LCOR LCORL LCP1 LCP2 LCTL LDAF1 LDAH LDB1 LDHA LDHAL6A LDLR LDLRAD3 LDLRAD4 LDLRAP1
LEFTY1 LEMD2 LEMD3 LENG8 LEO1 LEPR LEPROT LEPROTL1 LETM1 LETMD1 LFNG LGALS1 LGALS12 LGALS2 LGALS8 LGI4 LGMN LGR4 LGR5 LHPP LIG1 LIG3 LIG4 LILRA1 LILRA2
LILRB2 LIMA1 LIMD1 LIMD2 LIME1 LIMK1 LIMS1 LIN37 LIN54 LIN7A LIN7B LIN7C LIN9 LINC02694 LINC03040 LIPT1 LIPT2 LITAF LITAFD LIX1L LLGL1 LLGL2 LLPH LMAN2 LMBR1
LMBR1L LMBRD1 LMCD1 LMF2 LMNA LMNB1 LMNB2 LMNTD2 LMO1 LMO2 LMO4 LMO7 LMTK3 LNP1 LNPEP LNPK LNX2 LOC730098 LONP1 LONP2 LONRF1 LONRF3 LOX LOXL4 LPAR2
LPAR5 LPCAT2 LPCAT3 LPCAT4 LPGAT1 LPIN1 LPIN2 LPIN3 LPP LPXN LRATD2 LRBA LRCH1 LRCH4 LRFN2 LRFN4 LRIF1 LRIG2 LRMDA LRP10 LRP11 LRP12 LRP2 LRP2BP LRP3
LRP5 LRP5L LRP6 LRP8 LRPAP1 LRR1 LRRC1 LRRC14 LRRC20 LRRC23 LRRC25 LRRC27 LRRC28 LRRC32 LRRC34 LRRC37A3 LRRC37B LRRC40 LRRC41 LRRC45 LRRC46 LRRC47 LRRC57 LRRC58 LRRC59
LRRC63 LRRC71 LRRC74B LRRC75B LRRC8A LRRC8B LRRC8C LRRC8D LRRC8E LRRC9 LRRFIP1 LRRIQ3 LRRK1 LRSAM1 LRTM2 LRTOMT LRWD1 LSAMP LSG1 LSM10 LSM11 LSM12 LSM14A LSM14B LSM2
LSM3 LSM4 LSM5 LSM7 LSP1 LST1 LTA4H LTAP1 LTB4R LTBP1 LTBP2 LTBP3 LTBP4 LTBR LTC4S LTN1 LTO1 LUC7L LUC7L2 LUC7L3 LUZP1 LY6K LY75 LYG2 LYL1
LYN LYNX1 LYPLA2 LYRM1 LYRM9 LYSET LYSMD1 LYSMD3 LYST LYZ LZIC LZTFL1 LZTS2 M1AP M6PR MAB21L3 MACF1 MACO1 MACROD1 MACROH2A1 MAD1L1 MAD2L1BP MADCAM1 MADD MAF1
MAFA MAFF MAFG MAFK MAG MAGEB2 MAGED2 MAGEF1 MAGI3 MAGIX MAGOH MAGOHB MAIP1 MAK16 MALSU1 MALT1 MAMDC2 MAML2 MAML3 MAN1A2 MAN1B1 MAN1C1 MAN2A2 MAN2C1 MANBAL
MANEAL MANF MANSC1 MAP1A MAP1LC3B MAP1LC3B2 MAP2 MAP2K1 MAP2K2 MAP2K3 MAP2K5 MAP2K7 MAP3K1 MAP3K10 MAP3K11 MAP3K12 MAP3K13 MAP3K14 MAP3K15 MAP3K20 MAP3K21 MAP3K3 MAP3K4 MAP3K5 MAP3K6
MAP3K7 MAP3K8 MAP3K9 MAP4 MAP4K2 MAP4K3 MAP4K4 MAP4K5 MAP6D1 MAP7 MAP7D1 MAPK1 MAPK10 MAPK11 MAPK12 MAPK13 MAPK14 MAPK1IP1L MAPK3 MAPK6 MAPK8IP3 MAPKAP1 MAPKAPK3 MAPKAPK5 MAPKBP1
MAPRE2 MAPT MARCHF10 MARCHF3 MARCHF4 MARCHF5 MARCHF6 MARCHF7 MARCHF8 MARCHF9 MARCKSL1 MARF1 MARK2 MARK3 MARK4 MARS1 MASP1 MAST1 MAST2 MAST3 MASTL MAT2A MAT2B MATCAP2 MATK
MATN1 MATR3 MAU2 MAX MAZ MB MBD2 MBD3L1 MBD4 MBD6 MBNL1 MBNL3 MBOAT1 MBOAT7 MBP MBTD1 MBTPS1 MBTPS2 MC5R MCAM MCAT MCC MCCC2 MCEE MCEMP1
MCF2L MCF2L2 MCFD2 MCL1 MCM3 MCM3AP MCM5 MCM6 MCM7 MCM8 MCM9 MCMBP MCOLN1 MCRIP1 MCRIP2 MCTP1 MCTP2 MCTS1 MCUB MCUR1 MDC1 MDFIC MDH1B MDH2 MDK
MDM2 MDM4 MDP1 ME1 ME2 MEAF6 MEAK7 MECP2 MECR MED1 MED12L MED13 MED13L MED14 MED15 MED18 MED20 MED23 MED24 MED25 MED26 MED27 MED30 MED4 MED9
MEF2A MEF2B MEF2C MEF2D MEGF8 MEGF9 MEIOC MEIS2 MELK MELTF MEMO1 MEN1 MEP1A MEPCE MERTK MESD MET METAP1 METAP1D METAP2 METRNL METTL1 METTL15 METTL17 METTL18
METTL21A METTL23 METTL25 METTL25B METTL26 METTL27 METTL2A METTL2B METTL4 METTL5 METTL6 METTL9 MEX3A MEX3B MEX3C MEX3D MFAP3 MFAP3L MFAP4 MFF MFGE8 MFHAS1 MFNG MFSD1 MFSD11
MFSD12 MFSD2A MFSD6 MFSD8 MGAT1 MGAT4B MGAT5 MGAT5B MGME1 MGRN1 MGST1 MGST2 MGST3 MIA2 MIA3 MIB1 MIB2 MICAL1 MICAL2 MICAL3 MICALL1 MICB MICOS10 MICOS10-NBL1 MICOS13
MICU1 MICU2 MID1IP1 MIDEAS MIDN MIEF1 MIEN1 MIER1 MIER2 MIER3 MIF MIF4GD MIGA1 MIGA2 MIIP MILR1 MIMS1 MINDY1 MINPP1 MIOS MIPEP MIPOL1 MIR1915HG MIR9-1HG MIS12
MIS18BP1 MISFA MISO1 MISP3 MITD1 MIX23 MIXL1 MKI67 MKKS MKLN1 MKNK1 MKNK2 MKRN1 MKRN2 MKRN3 MKS1 MLC1 MLEC MLF2 MLH1 MLKL MLLT1 MLLT10 MLLT3 MLLT6
MLX MLXIP MLYCD MMD MMP11 MMP15 MMP2 MMP20 MMP24OS MMP9 MMS19 MMS22L MMUT MNAT1 MND1 MNDA MNT MOAP1 MOB1A MOB1B MOB3A MOB3B MOB4 MOCOS MOGS
MON1A MON1B MON2 MORC2 MORC3 MORN1 MORN5 MOSPD1 MOSPD2 MOV10L1 MPC1 MPC2 MPDZ MPG MPHOSPH10 MPHOSPH6 MPHOSPH8 MPHOSPH9 MPIG6B MPLKIP MPO MPP1 MPP2 MPPE1 MPST
MPV17 MPV17L2 MPZ MPZL1 MR1 MRAP2 MRAS MRC2 MREG MRFAP1 MRGBP MRM2 MRM3 MRNIP MRO MROH7 MROH8 MRPL1 MRPL10 MRPL11 MRPL12 MRPL14 MRPL15 MRPL16 MRPL17
MRPL2 MRPL20 MRPL21 MRPL22 MRPL24 MRPL27 MRPL28 MRPL3 MRPL30 MRPL33 MRPL34 MRPL35 MRPL38 MRPL39 MRPL4 MRPL40 MRPL41 MRPL44 MRPL46 MRPL47 MRPL48 MRPL49 MRPL50 MRPL51 MRPL52
MRPL53 MRPL54 MRPL55 MRPL57 MRPL58 MRPL9 MRPS10 MRPS11 MRPS12 MRPS14 MRPS15 MRPS16 MRPS17 MRPS18A MRPS18B MRPS18C MRPS2 MRPS21 MRPS23 MRPS24 MRPS26 MRPS31 MRPS33 MRPS34 MRPS35
MRPS6 MRPS7 MRRF MRS2 MRTFA MRTFB MS4A14 MS4A15 MS4A3 MS4A4A MS4A4E MS4A6A MS4A7 MSANTD2 MSANTD3 MSANTD4 MSH3 MSH5 MSH6 MSI2 MSL1 MSL2 MSL3 MSMO1 MSMP
MSN MSRB1 MSRB2 MSRB3 MSTO1 MT1G MT2A MTA1 MTA3 MTARC2 MTBP MTCH1 MTCH2 MTCL2 MTCP1 MTDH MTERF1 MTERF3 MTERF4 MTF1 MTF2 MTFP1 MTFR1L MTFR2 MTG1
MTG2 MTHFD1 MTHFD1L MTHFD2 MTHFD2L MTHFR MTIF2 MTIF3 MTLN MTMR10 MTMR12 MTMR14 MTMR2 MTMR3 MTMR4 MTMR8 MTMR9 MTNAP1 MTO1 MTOR MTR MTRES1 MTRF1L MTRFR MTRR
MTSS1 MTSS2 MTURN MTUS1 MTX1 MTX2 MUC1 MUL1 MUS81 MUTYH MVB12A MVB12B MX1 MX2 MXD1 MXD4 MXI1 MXRA7 MXRA8 MYADM MYB MYBBP1A MYBL2 MYBPC1 MYBPC2
MYBPH MYC MYCBP MYCBP2 MYCL MYD88 MYDGF MYEOV MYG1 MYH10 MYH9 MYL11 MYL12A MYL12B MYL5 MYL6 MYLIP MYLK MYLK3 MYNN MYO15A MYO18A MYO19 MYO1A MYO1B
MYO1C MYO1E MYO1F MYO1G MYO5B MYO7A MYOM1 MYOM3 MYORG MYOZ1 MYRF MYRIP MYSM1 MZF1 MZT2A MZT2B N4BP2 N4BP2L1 N4BP2L2 N4BP3 NAA16 NAA20 NAA30 NAA35 NAA38
NAA40 NAA50 NAA60 NAA80 NAAA NAB1 NAB2 NABP1 NABP2 NACA NACC1 NACC2 NADK NADK2 NADSYN1 NAE1 NAF1 NAGA NAGK NAGLU NAGPA NAIF1 NAMPT NANOS3 NANP
NANS NAP1L1 NAP1L4 NAPA NAPB NAPEPLD NAPG NARS1 NAT9 NATD1 NAV2 NAXD NBAS NBEAL2 NBL1 NBN NBPF1 NBPF11 NBPF12 NBPF14 NBPF19 NBPF26 NBPF3 NBPF9 NBR1
NCAPD2 NCAPG NCAPG2 NCAPH NCAPH2 NCBP2 NCBP2AS2 NCBP3 NCDN NCEH1 NCF2 NCF4 NCK2 NCKAP1 NCKAP1L NCKAP5L NCKIPSD NCLN NCMAP NCOA1 NCOA2 NCOA3 NCOA4 NCOA5 NCOA7
NCOR1 NCOR2 NCR3 NCR3LG1 NCSTN NDC1 NDC80 NDE1 NDFIP1 NDFIP2 NDNF NDOR1 NDRG1 NDRG2 NDRG3 NDRG4 NDST1 NDST2 NDST3 NDUFA10 NDUFA11 NDUFA12 NDUFA13 NDUFA6 NDUFA7
NDUFA8 NDUFA9 NDUFAB1 NDUFAF1 NDUFAF3 NDUFAF4 NDUFAF5 NDUFAF6 NDUFAF8 NDUFB1 NDUFB10 NDUFB2 NDUFB5 NDUFB6 NDUFB7 NDUFB9 NDUFC1 NDUFC2 NDUFC2-KCTD14 NDUFS1 NDUFS2 NDUFS3 NDUFS4 NDUFS5 NDUFS7
NDUFV2 NDUFV3 NECAB3 NECAP1 NECAP2 NECTIN1 NECTIN2 NECTIN3 NEDD1 NEDD4 NEDD4L NEDD8 NEDD8-MDP1 NEDD9 NEGR1 NEIL3 NEK1 NEK10 NEK11 NEK2 NEK3 NEK4 NEK5 NEK6 NEK7
NEK9 NELFA NELFB NELFE NEMP1 NEMP2 NEO1 NET1 NETO2 NEU1 NEU3 NEURL2 NEUROG2 NF1 NF2 NFAM1 NFAT5 NFATC1 NFATC3 NFE2 NFE2L1 NFE2L2 NFE2L3 NFIA NFIB
NFIC NFIL3 NFIX NFKB1 NFKB2 NFKBIA NFKBID NFKBIL1 NFKBIZ NFX1 NFXL1 NFYB NGEF NGLY1 NGRN NHEJ1 NHERF1 NHERF2 NHLRC1 NHLRC3 NHLRC4 NHP2 NHSL1 NIBAN1 NIBAN2
NIBAN3 NICOL1 NIN NINJ2 NINL NIP7 NIPAL1 NIPAL2 NIPAL3 NIPBL NIPSNAP2 NIPSNAP3A NISCH NIT1 NIT2 NKAIN1 NKAIN4 NKAP NKAPD1 NKD1 NKG7 NKIRAS1 NKIRAS2 NKRF NKTR
NLE1 NLGN1 NLGN2 NLK NLN NLRC3 NLRC4 NLRC5 NLRP1 NLRP12 NLRP3 NLRX1 NMD3 NME1 NME2 NME3 NME4 NMNAT1 NMNAT3 NMRAL1 NMRK1 NMT1 NMT2 NMUR1 NNT
NOB1 NOC2L NOC3L NOC4L NOCT NOD1 NODAL NOG NOL10 NOL11 NOL12 NOL3 NOL4L NOL7 NOL8 NOL9 NOLC1 NOM1 NOP10 NOP2 NOP56 NOP9 NOSIP NOTCH1 NOTCH2
NOTCH2NLA NOTUM NPAT NPBWR2 NPC1 NPC2 NPDC1 NPEPL1 NPEPPS NPHP1 NPHS1 NPIPB2 NPL NPLOC4 NPM1 NPM2 NPM3 NPR1 NPRL3 NPTN NPTXR NPW NQO2 NR0B2 NR1D1
NR1D2 NR1H2 NR1H3 NR1I3 NR2C1 NR2C2 NR2F1 NR2F2 NR2F6 NR3C1 NR3C2 NR4A1 NR4A2 NR4A3 NRAS NRBF2 NRBP1 NRDC NRDE2 NREP NRF1 NRG4 NRIP1 NRIP3 NRL
NRM NRN1 NRN1L NRP1 NRROS NRSN1 NRSN2 NSD2 NSD3 NSDHL NSFL1C NSL1 NSMCE1 NSMCE2 NSMCE4A NSMF NSRP1 NSUN2 NSUN4 NSUN5 NSUN6 NT5C NT5C2 NT5C3A NT5DC1
NT5DC2 NT5DC3 NT5DC4 NTAQ1 NTMT1 NTN4 NTNG2 NTRK1 NUB1 NUBP1 NUBP2 NUBPL NUCB2 NUDC NUDCD2 NUDCD3 NUDT1 NUDT14 NUDT15 NUDT16L1 NUDT18 NUDT19 NUDT2 NUDT3 NUDT4
NUDT4B NUDT6 NUDT7 NUDT8 NUDT9 NUF2 NUFIP1 NUFIP2 NUMA1 NUMB NUMBL NUP107 NUP153 NUP155 NUP160 NUP188 NUP205 NUP210 NUP214 NUP37 NUP42 NUP43 NUP50 NUP54 NUP58
NUP62 NUP62CL NUP85 NUP88 NUP93 NUP98 NUPR1 NUS1 NUTF2 NUTM1 NVL NXF1 NXN NXPE3 NXPH1 NXPH3 NXT1 NYAP1 OAF OARD1 OASL OAZ1 OAZ3 OBSCN-AS1 OBSL1
OCC1 OCEL1 OCIAD2 OCRL OCSTAMP ODAD1 ODAD4 ODC1 ODF2 OFD1 OGA OGFOD2 OGFOD3 OGFR OGFRL1 OGT OLA1 OLFM1 OLFM2 OLIG1 OLR1 OMA1 OMG ONECUT3 OPA1
OPA3 OPLAH OPN3 OPRL1 OPTN ORAI1 ORAI3 ORC1 ORC2 ORC3 ORC5 ORM1 ORM2 ORMDL3 OS9 OSBP2 OSBPL10 OSBPL11 OSBPL1A OSBPL5 OSBPL6 OSBPL7 OSBPL8 OSBPL9 OSCAR
OSCP1 OSER1 OSGIN1 OSGIN2 OSM OSR2 OST4 OTOP2 OTUB1 OTUB2 OTUD1 OTUD3 OTUD4 OTUD5 OTUD7B OTULIN OXA1L OXCT1 OXER1 OXNAD1 OXR1 OXSM OXSR1 OXTR P2RX1
P2RX4 P2RX5 P2RX6 P2RY10 P2RY11 P2RY14 P2RY2 P2RY6 P2RY8 P3H3 P3H4 P4HA1 P4HA2 P4HA3 P4HB P4HTM PAAF1 PAAT PABPC1 PABPC1L PABPC4 PABPN1 PACC1 PACRG PACSIN1
PACSIN2 PACSIN3 PADI2 PAFAH1B1 PAFAH1B2 PAFAH1B3 PAFAH2 PAG1 PAICS PAIP1 PAIP2 PAK1 PAK2 PALB2 PALD1 PALLD PALM PALM2AKAP2 PALM3 PALS1 PALS2 PAM16 PAN2 PAN3 PANK1
PANK2 PANK3 PANX1 PAOX PAPLN PAPOLA PAQR3 PAQR4 PAQR5 PAQR8 PAQR9 PARD3 PARD6B PARK7 PARL PARM1 PARN PARP1 PARP10 PARP11 PARP12 PARP16 PARP2 PARP3 PARP4
PARP8 PARP9 PARPBP PARVB PARVG PASK PATL2 PATZ1 PAWR PAX5 PAXIP1 PAXX PBK PBLD PBRM1 PBX2 PBX3 PC PCBD2 PCBP1 PCBP2 PCBP4 PCCA PCCB PCDH9
PCDHGA10 PCDHGC3 PCED1A PCED1B PCF11 PCGF2 PCGF5 PCGF6 PCID2 PCIF1 PCK1 PCK2 PCLAF PCLO PCM1 PCMT1 PCMTD1 PCMTD2 PCNA PCNP PCNX1 PCNX2 PCNX4 PCSK1N PCSK4
PCSK7 PCTP PCYOX1 PCYOX1L PCYT1A PDAP1 PDCD10 PDCD11 PDCD2 PDCD4 PDCD6 PDCD6IP PDCL3 PDE2A PDE3B PDE4A PDE4B PDE4C PDE4D PDE5A PDE6D PDE7A PDE8A PDE9A PDF
PDGFC PDGFRB PDHB PDHX PDIA3 PDIA4 PDIA5 PDIA6 PDIK1L PDK1 PDK2 PDK4 PDLIM1 PDLIM2 PDLIM5 PDLIM7 PDP2 PDPK1 PDPR PDRG1 PDS5A PDS5B PDSS1 PDSS2 PDXDC1
PDXK PDXP PDZD2 PDZD7 PDZD8 PEA15 PEAK1 PEAK3 PEBP1 PEBP4 PECAM1 PECR PEDS1 PEDS1-UBE2V1 PEF1 PEG10 PELI3 PELP1 PEMT PEPD PER1 PER2 PER3 PES1 PET117
PEX10 PEX11A PEX11B PEX12 PEX13 PEX14 PEX26 PEX3 PEX39 PEX5L PEX6 PFAS PFDN2 PFDN4 PFDN5 PFKFB1 PFKFB2 PFKFB3 PFKFB4 PFKL PFKM PFKP PFN1 PFN2 PFN4
PGAM5 PGAP1 PGAP2 PGAP3 PGAP6 PGBD1 PGBD2 PGBD4 PGBD5 PGD PGF PGGHG PGGT1B PGK1 PGLYRP2 PGM1 PGM2 PGM3 PGRMC2 PGS1 PHACTR1 PHACTR2 PHACTR4 PHAF1 PHAX
PHC1 PHC2 PHC3 PHETA1 PHF1 PHF11 PHF12 PHF13 PHF19 PHF2 PHF20 PHF20L1 PHF21A PHF23 PHF3 PHF6 PHF7 PHF8 PHIP PHKB PHLDA1 PHLDA2 PHLDB1 PHLDB2 PHLDB3
PHLPP1 PHOSPHO1 PHOSPHO2 PHPT1 PHRF1 PHTF1 PHTF2 PHYH PI16 PI4K2A PI4K2B PI4KA PIAS2 PIAS3 PIAS4 PICALM PICK1 PIDD1 PIERCE1 PIERCE2 PIEZO1 PIF1 PIGB PIGBOS1 PIGC
PIGG PIGH PIGK PIGL PIGM PIGO PIGP PIGQ PIGS PIGU PIGV PIGW PIGX PIGZ PIH1D1 PIH1D2 PIK3AP1 PIK3C2A PIK3C2B PIK3C3 PIK3CA PIK3CD PIK3CG PIK3IP1 PIK3R1
PIK3R2 PIK3R3 PIK3R4 PIK3R5 PIK3R6 PIKFYVE PILRA PIM1 PIM2 PIM3 PIMREG PIN4 PINK1 PINX1 PIP4K2A PIP4K2B PIP4K2C PIP4P1 PIP4P2 PIP5K1B PIP5K1C PIP5KL1 PIPOX PIR PISD
PITHD1 PITPNA PITPNB PITPNC1 PITPNM1 PITX1 PIWIL2 PIWIL4 PJA1 PJA2 PKD1 PKD2 PKDCC PKLR PKM PKMYT1 PKN1 PKN3 PKP3 PKP4 PLA2G15 PLA2G1B PLA2G2C PLA2G6 PLAA
PLAAT3 PLAAT5 PLAC8 PLAC9 PLAG1 PLAGL1 PLAGL2 PLAU PLAUR PLB1 PLCB1 PLCB2 PLCB3 PLCD3 PLCG1 PLCG2 PLCH1 PLCL2 PLCXD1 PLCXD2 PLD1 PLD3 PLD4 PLD6 PLEC
PLEK PLEKHA1 PLEKHA2 PLEKHA3 PLEKHA6 PLEKHA7 PLEKHA8 PLEKHB1 PLEKHB2 PLEKHF2 PLEKHG1 PLEKHG2 PLEKHG4 PLEKHG6 PLEKHH1 PLEKHH2 PLEKHJ1 PLEKHM1 PLEKHM2 PLEKHM3 PLEKHN1 PLEKHO1 PLEKHO2 PLGRKT PLIN2
PLIN3 PLK2 PLK3 PLK4 PLOD2 PLOD3 PLP2 PLPP1 PLPP6 PLPPR3 PLS1 PLSCR1 PLSCR4 PLVAP PLXDC1 PLXNA2 PLXNA3 PLXNB1 PLXNB2 PLXNC1 PLXND1 PM20D2 PMAIP1 PMEPA1 PML
PMM1 PMPCA PMPCB PMS2 PMVK PNISR PNKD PNMA1 PNN PNP PNPLA2 PNPLA7 PNPLA8 PNRC1 PNRC2 POC1A POC1B PODXL PODXL2 POFUT1 POFUT2 POFUT3 POGK POGLUT3 POGZ
POLD1 POLD3 POLD4 POLDIP2 POLDIP3 POLE POLE2 POLE3 POLE4 POLG2 POLH POLI POLM POLR1B POLR1C POLR1D POLR1E POLR1F POLR1G POLR1H POLR2A POLR2C POLR2D POLR2E POLR2G
POLR2H POLR2I POLR2J POLR2J2 POLR2J3 POLR2K POLR2L POLR2M POLR3A POLR3B POLR3C POLR3E POLR3K POM121 POM121C POMGNT1 POMGNT2 POMK POMP POMT1 POMT2 POMZP3 POP4 POR PORCN
POU2AF1 POU2F2 POU4F1 POU6F1 PPA1 PPA2 PPARD PPARG PPARGC1B PPAT PPCDC PPFIA3 PPFIA4 PPFIBP1 PPFIBP2 PPHLN1 PPIA PPIB PPIC PPID PPIF PPIG PPIH PPIL2 PPIL4
PPIL6 PPM1A PPM1B PPM1D PPM1F PPM1G PPM1H PPM1J PPM1K PPM1M PPP1CA PPP1CB PPP1CC PPP1R10 PPP1R11 PPP1R12C PPP1R13B PPP1R13L PPP1R14B PPP1R15A PPP1R15B PPP1R16B PPP1R18 PPP1R21 PPP1R26
PPP1R35 PPP1R37 PPP1R3B PPP1R3D PPP1R3E PPP1R7 PPP1R8 PPP1R9B PPP2CA PPP2CB PPP2R1A PPP2R1B PPP2R2A PPP2R3C PPP2R5A PPP2R5B PPP2R5C PPP2R5E PPP3CA PPP3CB PPP3CC PPP3R1 PPP4C PPP4R1 PPP4R2
PPP4R3A PPP5D1P PPP6C PPP6R1 PPP6R2 PPP6R3 PPRC1 PPT1 PPT2 PPTC7 PRAG1 PRAM1 PRAME PRC1 PRCC PRCP PRDM10 PRDM11 PRDM16 PRDM2 PRDM4 PRDM8 PRDX1 PRDX4 PRDX5
PRDX6 PRELID1 PRELID2 PRELID3A PRELID3B PREP PREPL PREX1 PRG2 PRICKLE1 PRICKLE3 PRICKLE4 PRIM1 PRIM2 PRIMPOL PRKAA1 PRKAB1 PRKAB2 PRKACA PRKACB PRKAG1 PRKAG2 PRKAR1B PRKAR2A PRKAR2B
PRKCB PRKCE PRKCG PRKCH PRKCI PRKCQ PRKCZ PRKD2 PRKD3 PRKN PRKRIP1 PRMT1 PRMT2 PRMT2IP PRMT3 PRMT5 PRNP PROC PROCR PROK2 PROKR1 PRORP PROS1 PROSER1 PROSER2
PROSER3 PROZ PRP4K PRPF3 PRPF38A PRPF39 PRPF6 PRPF8 PRPSAP1 PRR11 PRR12 PRR13 PRR14 PRR14L PRR15 PRR16 PRR29 PRR3 PRR5 PRR5-ARHGAP8 PRR5L PRR7 PRRC2A PRRC2B PRRC2C
PRRG2 PRRG4 PRRT1 PRRT1B PRRT2 PRRT4 PRRX1 PRSS27 PRSS35 PRSS56 PRSS57 PRTG PRTN3 PRUNE1 PRUNE2 PRXL2B PSAP PSAT1 PSCA PSD3 PSD4 PSEN1 PSENEN PSIP1 PSKH1
PSMA1 PSMA6 PSMA7 PSMB1 PSMB3 PSMB4 PSMB7 PSMB8 PSMB9 PSMC1 PSMC2 PSMC3IP PSMC4 PSMC5 PSMD1 PSMD11 PSMD12 PSMD13 PSMD14 PSMD3 PSMD4 PSMD6 PSMD8 PSMD9 PSME2
PSME3 PSME4 PSMF1 PSMG2 PSMG3 PSMG4 PSORS1C1 PSPC1 PSPH PSRC1 PSTK PSTPIP1 PSTPIP2 PTAR1 PTBP1 PTBP2 PTBP3 PTCD1 PTDSS1 PTDSS2 PTEN PTGER1 PTGER2 PTGER4 PTGES2
PTGES3 PTGR3 PTGS1 PTHLH PTK2 PTK2B PTK6 PTK7 PTMA PTOV1 PTP4A2 PTPA PTPDC1 PTPMT1 PTPN11 PTPN12 PTPN13 PTPN18 PTPN2 PTPN21 PTPN22 PTPN3 PTPN4 PTPN6 PTPN7
PTPN9 PTPRA PTPRC PTPRCAP PTPRE PTPRG PTPRH PTPRJ PTPRK PTPRM PTPRN PTPRU PTRH2 PTRHD1 PTTG1IP PTX3 PTX4 PUF60 PUM1 PUM2 PUM3 PURA PURB PURG PUS1
PUS10 PUS7 PUS7L PUSL1 PVR PWWP2B PWWP3A PXDC1 PXK PXMP2 PXN PXT1 PXYLP1 PYCR1 PYCR2 PYGB PYGL PYGO1 PYGO2 PYM1 PYROXD1 PYURF QARS1 QDPR QKI
QNG1 QRFP QSER1 QTGAL QTMAN QTRT1 R3HCC1 R3HCC1L R3HDM1 R3HDM4 RAB11A RAB11FIP1 RAB11FIP3 RAB11FIP5 RAB12 RAB13 RAB14 RAB1A RAB1B RAB20 RAB21 RAB22A RAB23 RAB24 RAB26
RAB27A RAB27B RAB29 RAB2A RAB2B RAB31 RAB32 RAB33B RAB35 RAB37 RAB39A RAB3D RAB3IL1 RAB40C RAB42 RAB43 RAB44 RAB4A RAB4B RAB5A RAB5IF RAB6A RAB6B RAB7A RAB7B
RAB8A RAB9A RABEPK RABGEF1 RABGGTA RABGGTB RABL2B RAC1 RAC2 RAC3 RACGAP1 RACK1 RAD1 RAD17 RAD21 RAD21L1 RAD23A RAD23B RAD50 RAD51C RAD51D RAD52 RAD54L RAD9A RAD9B

Transcription factor: SKI (SKI proto-oncogene)
